Organism: Homo sapiens
Source: HGNC gene groups

Members (12):
SLC38A3 SLC38A12 SLC38A1 SLC38A7 SLC38A8 SLC38A9 SLC38A6 SLC38A5 SLC38A11 SLC38A2 SLC38A4 SLC38A10

Gene group: Solute carrier family 38 (SLC38)
References: PMID:23506890.
Identifier: HGNC group 2188
Parent terms: subgroup of Solute carrier families (SLC)
